Set: TG(18:1(11Z)/20:4(8Z,11Z,14Z,17Z)/20:1(11Z))
Species: Homo sapiens
Database: Harmonizome dataset HMDB Metabolites of Enzymes
Link: http://www.hmdb.ca/metabolites/HMDB49599
Set type: metabolite
Association: protein-metabolite associations by manual literature curation
Measurement: association by literature curation

Genes (34):
MOGAT1, CD36, CPT2, LIPG, LPL, PLB1, MOGAT3, LIPF, DGAT2, APOE, PNLIPRP2, CPT1B, LIPE, CEL, CPT1A, PNLIPRP1, MTTP, PNPLA3, APOA1, APOB, LIPC, P4HB, CETP, MOGAT2, APOA4,
APOA5, PNPLA4, MGLL, SLC27A1, LIPA, APOC3, DGAT1, PNLIP, CES1
